GO term: vasculature development
Species: Macaca mulatta
Database: Gene Ontology annotations
Description: The process whose specific outcome is the progression of the vasculature over time, from its formation to the mature structure. The vasculature is an interconnected tubular multi-tissue structure that contains fluid that is actively transported around the organism.
Identifier: GO:0001944
Parent terms: is a system development; is a animal gross anatomical part developmental process; part of circulatory system development
Child terms with annotated genes: blood vessel development (224); lymph vessel development (15); vascular associated smooth muscle cell differentiation (12); lung vasculature development (6); retina vasculature development in camera-type eye (8); cerebellum vasculature development (1); renal system vasculature development (14)
Aspect: biological process
Evidence codes: IBA biological aspect of ancestor; IEA electronic annotation

Genes annotated directly (1):
- FAM43B (family with sequence similarity 43 member B): involved in, IBA

Genes annotated directly: involved in, IEA (8):
- BMPR2 (bone morphogenetic protein receptor type 2)
- STK11 (serine/threonine kinase 11)
- UNC13D (unc-13 homolog D)
- EDN2 (endothelin 2)
- KDR (kinase insert domain receptor)
- APLNR (apelin receptor)
- BLOC1S6 (biogenesis of lysosomal organelles complex 1 subunit 6)
- FLT4 (fms related receptor tyrosine kinase 4)

Further genes annotated to more specific terms (230):
A0A5F7ZAL9, A0A5F7ZUN3, ACKR3, ACTA2, ACVRL1, ADGRA2, ADGRG1, ADM, ADM2, ADTRP, AKT1, AMOT, AMOTL1, ANG, ANGPT1, ANGPT2, ANGPTL3, ANXA2, APOLD1, BCAM, BMP2, BMP4, BMPER, BMPR1A, C1GALT1,
CALCRL, CCBE1, CCM2, CCN3, CD34, CD93, CDH13, CDH5, CFC1, CHRD, CLEC14A, COL18A1, COL1A1, COL1A2, COL4A1, CRIPTO, CUL7, CYP1B1, DDIT3, DLL1, DLL4, E2F7, E2F8, EDN1, EDNRA,
EFEMP2, EFNB2, EGF, EGFL7, EGR2, EGR3, EHD4, EIF2AK3, ELN, EMCN, ENG, EPAS1, EPGN, EPHA2, EPHB1, EPHB2, EPHB3, EPHB4, ERRFI1, ESM1, F7HJH1, FBN1, FGFR2, FLT1, FOLR1,
FOXC2, FOXF1, FOXH1, FOXN1, FOXS1, FZD4, GAB1, GATA2, GATA6, GDF2, GJA5, GLMN, GNAI2, GPLD1, GPR15, GREM1, HAS2, HES1, HEY1, HEY2, HOXA1, HOXA3, HOXA7, HOXB13, HPGD,
HPSE, IGFBP7, IL18, ITGA2B, ITGA5, ITGAV, ITGB1, ITGB3, ITGB8, JAG1, JAM3, JMJD6, LDLR, LEP, LEPR, LGALS8, LOX, LOXL2, LRP2, LRP5, LYL1, MCAM, MED1, MEIS1, MEIS3,
MESP1, MIA3, MICALL1, MINAR2, MMRN2, MYH9, MYLK, MYOCD, NAXE, NDNF, NGFR, NKX3-1, NOG, NOTCH1, NOTCH2, NOX1, NPPC, NPR2, NR2F2, NR4A1, NRARP, NRCAM, NRP1, NRP2, NUCLEOLIN,
OSR1, OTULIN, PANK2, PARVA, PAX6, PAXIP1, PDCL3, PDGFA, PDGFRA, PDGFRB, PECAM1, PGF, PIK3R3, PKD1, PKD2, PKNOX1, PLXND1, PRCP, PROK2, PROX1, PROX2, PTEN, PTK2B, PTPN14, PTPRB,
QKI, RAMP1, RAMP2, RAPGEF2, RASA1, RBPJ, RECK, RNF213, ROBO1, ROBO4, RORA, RSPO3, S1PR1, SAT1, SCG2, SCN11A, SEMA3C, SEMA3E, SERPINE1, SERPINF2, SFRP2, SIRT1, SLC31A1, SLIT2, SMAD7,
SOX17, SOX18, SOX4, SPRED1, SRF, STRA6, SVEP1, SYK, TBX2, TBX20, TBX4, TCF21, TCF7L2, TEK, TFAP2B, TGFB1, TGFB2, TGFBI, TGFBR1, TGFBR2, THBS1, THY1, TIE1, TMED2, TMEM201,
VEGFA, VEGFB, VEGFC, VEGFD, YWHAZ
